Organism: Homo sapiens
Source: Human Phenotype Ontology gene annotations

Genes with this phenotype in their diseases (1):
- FUCA1 (alpha-L-fucosidase 1): fucosidosis (OMIM:230000, 1/1)

Further genes annotated to more specific terms (3):
NEU1, AGA, NAGA

Phenotype: Glycopeptiduria
Increased excretion of glycopeptides in the urine. Glycopeptides are peptides with carbohydrate moieties covalently attached to the side chains of the amino acid residues.
Identifier: HP:0012067
Synonyms: High urine glycopeptide levels
Parent terms: is a Abnormal urine metabolite level
Child terms with annotated genes: Increased urinary O-linked sialopeptides (2); Aspartylglucosaminuria (1)
